microRNA set: MSTO1
Species: Homo sapiens
Database: miEAA, NPInter mature

microRNAs (21):
- hsa-miR-10b-3p
- hsa-miR-149-3p
- hsa-miR-188-3p
- hsa-miR-1976
- hsa-miR-25-3p
- hsa-miR-32-3p
- hsa-miR-363-3p
- hsa-miR-367-3p
- hsa-miR-450b-3p
- hsa-miR-485-3p
- hsa-miR-491-3p
- hsa-miR-518a-3p
- hsa-miR-527
- hsa-miR-532-3p
- hsa-miR-554
- hsa-miR-602
- hsa-miR-615-3p
- hsa-miR-629-3p
- hsa-miR-892b
- hsa-miR-92a-1-5p
- hsa-miR-92b-3p
